Transcription factor: FOXF1 (forkhead box F1)
Species: Homo sapiens
Database: ChEA3 tissue library, lymphatic
Content: genes co-expressed with the factor in samples of this tissue

Co-expressed genes (300):
RAB7B, IGKV1D-16, FAM228A, MTNR1B, RP11-142L1.3, MYL12BP2, NDUFA8P1, CYCSP32, SDHDP2, RP4-673D20.5, ARFGEF2, CHST10, AP000662.9, IFNA5, AC016894.1, RP11-109M19.4, RP11-417N10.5, AC062016.2, RP11-544M22.3, RP5-1073F15.1, RPL26P35, MIPEPP1, RP11-807E13.2, RP11-314N13.10, RP11-883G10.1,
TBX4, PXT1, RP11-378G13.2, KLF3P1, AANAT, MKI67P1, RP11-212D19.5, CTB-10G5.1, RP3-342P20.2, TRAJ30, TRAJ17, RP11-573M3.3, RP1-223H12.5, CLN6, RP11-491H9.4, TUBB4BP2, UBE2CP2, AC006195.2, EIF2S2P5, RP4-631H13.6, AC010522.1, ZNF519P4, AP001258.5, RPS4XP14, PPM1D,
NONOP2, CTD-2623N2.3, RBBP8P1, RP11-428L21.2, BNIP3P27, GIT1, KRT8P34, RPL34P6, PIWIL2, POU5F1P6, NUBP1, HMGN1P36, CADM4, AL590762.11, GS1-124K5.10, RP11-684B2.3, AC013267.1, AL355480.2, LTV1P1, RP11-77K12.7, TRAJ4, RP11-46H11.2, CYCSP55, CLEC9A, RP11-708L7.9,
RPL23AP35, RP11-792A8.3, CTBP2P4, FAM197Y6, RP11-829H16.5, ART1, MTND3P1, ARHGAP19-SLIT1, AL132640.1, MYL7, RPS20P15, RPS17P5, UPF3AP3, RP11-545M17.2, CTD-3116E22.6, CTBP2P6, PSMD10P1, TRAJ8, GAPDHP62, ENPP7P8, FZD10, CTC-308K20.4, RP11-96O20.4, SHISAL1, OR52U1P,
MAMLD1, RP11-1109M24.14, AC079248.1, RPS3P2, RP11-300D11.3, RPL12P18, RPL35P2, RP11-383F6.1, RP11-588L15.1, RP3-391O22.3, NECAP1, RP11-718B12.5, GDPD4, EBAG9P1, PTH2R, FAM221B, BCLAF1P2, STX8P1, RP11-383J24.2, PPP1R13B, MTND4P23, SNRPGP4, AC011742.3, TMED11P, RP11-420K14.3,
RP11-29H23.5, PLSCR2, CYP2B7P, HMX3, HMGN1P3, BCL2L12, PRMT8, SUN3, RP11-15P13.1, RP11-692M12.5, TRAJ10, RP11-114G11.3, MAPK6P3, CRYGS, RP11-478C6.4, RP11-423E7.1, OR8S1, IGKV3D-20, AMT, DNAI3, CH17-60O17.11, IGHVII-44-2D, IGKV1D-27, CHRNB3, RP11-182I10.1,
SKIC2, DCT, CDH10, CTC-512J12.7, OR10AE1P, RP5-837O21.2, VRTN, SAXO4, CNTN6, CTHRC1P1, AMBN, RHOT1, NUCLEOLINP1, CTD-2349B8.1, GLIS3, HNRNPA1P3, RP11-406H23.5, CTB-20D2.1, FRMD7, CT55, RP1-27O5.3, LHX4, SMTNL1, FTLP10, TRAJ3,
RP11-668G10.2, AC008746.5, FITM1, NDUFB8P2, NDUFB5P1, MTCO2P2, PABPC1L2A, RP11-267N12.2, PSG3, AC107081.1, AL353662.1, C11orf87, AC008522.1, AGGF1P8, ZG16, RBMY2FP, FNDC3CP, COX7CP1, GPR25, RP11-322D14.1, CD207, RP11-428G5.7, RP11-166O4.4, MGAT4EP, RP1-272E8.1,
AC073657.1, RP4-604A21.1, SETP6, FAM197Y2, RP1-37M3.8, PABPC1P3, GJB2, GH1, IGSF9B, SLC22A9, ATP13A3, AL022397.1, OR7A17, OFCC1, ASLP1, FOXI3, ALOX12P1, RP11-712B9.6, OR7E128P, LVRN, ZBTB21, MTATP8P2, AL596220.1, OR7E115P, RP11-368M16.3,
CNBD2, SRSF12, RPS15AP10, AC138645.1, PAIP1P1, ZNF365, ZNF284, RP11-30L15.4, CCDC62, CLDN20, NSRP1P1, CEP192, PNLIPP1, SLC60A1, CTC-435M10.3, MEGF11, HSF5, DPPA3, RP11-253I19.4, SERPINB7, ZNF385A, C10orf95, TPM4P1, RP11-401N16.2, SLC18A1,
RPS20P31, RP3-437C15.1, RP11-92K2.2, RP11-167N24.3, P2RX3, PPIEL, AL645728.1, TRIM71, SDCBPP1, ADAMTS9, RP3-468K18.6, DUOXA2, LILRB4, RLIMP1, HMGB1P14, FAM9B, CTA-276O3.4, KCTD18, TNFAIP6, DCST2, RPL7AP10, ACRBP, CTD-2262B20.1, RP3-453I5.2, AK3P3,
CDC42P4, RP11-457M11.6, FAM197Y8, ZFP69B, PABPC1P1, AKR1D1, RPL7P41, AKR1B10P2, OGDH, AF165138.7, RP13-130D24.1, OCLM, STMN4, AC092933.4, FAM181B, AL356289.1, LMO1, CARINH, KDM7A, NFKB1, RAPSN, HNRNPA1P53, NKAIN1, STC1, RP11-438J1.1
